APLNR
Homo sapiens, miEAA, NPInter mature

microRNAs (22):
hsa-miR-940, hsa-miR-124-3p, hsa-miR-16-1-3p, hsa-miR-198, hsa-miR-186-3p, hsa-miR-1207-3p, hsa-miR-432-3p, hsa-miR-637, hsa-miR-3185, hsa-miR-1265, hsa-miR-10b-3p, hsa-miR-589-3p, hsa-miR-497-3p, hsa-miR-3175, hsa-miR-1205, hsa-miR-875-3p, hsa-miR-744-3p, hsa-miR-506-3p, hsa-miR-411-3p, hsa-miR-4251, hsa-miR-486-3p, hsa-miR-518c-3p
